response to photooxidative stress
Mus musculus, Gene Ontology annotations

Any process that results in a change in state or activity of a cell or organism (in terms of movement, secretion, enzyme production, gene expression, etc.) as the result of a photooxidative stress, the light-dependent generation of active oxygen species. The process begins with detection of the stimulus and ends with a change in state or activity or the cell or organism.

Identifier: GO:0080183
Parent terms: is a response to oxidative stress
Aspect: biological process
Evidence codes: IMP mutant phenotype

Genes annotated directly (1):
- Nxnl1 (nucleoredoxin-like 1): involved in, IMP PMID:25596499
